Kinase: FES (FES proto-oncogene, tyrosine kinase)
Species: Homo sapiens
Database: KEA3, PhosD.All library
Content: substrates predicted by PhosD

Predicted substrates (45):
ABL1, ABL2, APBA3, BCR, BLK, CBL, CRK, CRKL, CSNK2A2, DOK1, EGFR, EZR, FES, GAB1, GAB2, GRB10, GRB2, GRK5, HCK, HSH2D, INPP5D, IRS1, IRS2, JAK1, JAK2,
JAK3, KIT, LRRK1, MAP4K5, MET, PIK3CG, PIK3R1, PIK3R2, PLCG1, PLXNA1, PTPN11, PTPN6, RASA1, RASA3, RGS12, SHC1, SOS1, SRC, STAT3, VAV1
